Organism: Homo sapiens
Source: miEAA, miRTarBase mature

microRNAs (5):
- hsa-miR-302c-5p
- hsa-miR-3143
- hsa-miR-339-5p
- hsa-miR-572
- hsa-miR-6827-5p

microRNA set: DHRS13
